GO term: phytosphingosine biosynthetic process
Species: Canis lupus familiaris
Database: Gene Ontology annotations
Description: The chemical reactions and pathways resulting in the formation of phytosphingosine, (2S,3S,4R)-2-aminooctadecane-1,3,4-triol.
Identifier: GO:0071602
Synonyms: phytosphingosine anabolism; phytosphingosine biosynthesis; phytosphingosine formation; phytosphingosine synthesis
Parent terms: is a phytosphingosine metabolic process; is a polyol biosynthetic process; is a sphingoid biosynthetic process
Aspect: biological process
Evidence codes: IEA electronic annotation

Genes annotated directly (1):
- ACER3 (alkaline ceramidase 3): involved in, IEA
